PMC4778623-mmc1.xlsx-Total DEGs-136 DEGs Down-Regulated In Japanese Black
Homo sapiens, Enrichr library Rummagene signatures

Study: PMC4778623
Set type: gene sets mined from supplementary tables of open-access papers
Resource: https://rummagene.com/

Labelled down (119):
HAPLN3, MYOM3, LYPLA2, UMPS, SCAND1, ID3, XRN2, WDR1, IFITM3, RYR1, PLEC, DKK1, DNASE1L1, PLAC9, TSPAN4, FUS, NIBAN1, TCOF1, ZNF408, TIMM10, CHRM3, METAP1D, NDEL1, MYL3, COX6A1,
CYP1A1, PCTP, THBS2, RPL3, PLEK, SPRY4, H3-3A, BCL6, SYNPO, ZCCHC3, SLK, COQ4, TFPI2, SNAPIN, PSME1, ZDHHC12, FRAS1, RPL3L, SGK1, ADGRG1, PPAN, NEDD9, EFEMP2, ENTPD4, VAMP8,
SEC13, COLGALT2, OR2H2, TOP3A, SLC16A11, SCN3B, CAMTA1, SUMF2, BNIP3, GPC3, EIF3F, RASD1, LMOD1, HNRNPA0, H3-5, MRPS35, PI4K2A, MAGEH1, MYO10, PTPN6, IFITM1, S100A1, EIF6, VSIR, PLEKHG3,
VLDLR, CHD3, STK25, NMRK2, SMCO4, DDX47, THBD, RRAD, EIF3K, RCAN1, IP6K2, FHOD3, TMEM97, CD300LG, ADSS1, PMPCA, PDE4D, KAT5, PGM1, HHATL, CNOT6, DTNBP1, DTX4, CLEC3B, POLB,
NOL3, ACTN2, DIAPH1, AP2S1, S100A2, NECAP1, ACVRL1, FLII, NAXE, DNAJB5, GPT, ANP32E, STEAP3, PPAN-P2RY11, COPZ1, RPS3, MPST, NHERF2, ARL4C
